Organism: Mus musculus
Source: miEAA, miRWalk GO mature

microRNAs (20):
mmu-miR-758-3p, mmu-miR-541-5p, mmu-miR-324-3p, mmu-miR-137-3p, mmu-miR-9-5p, mmu-miR-15a-5p, mmu-miR-128-3p, mmu-miR-17-5p, mmu-miR-301b-3p, mmu-miR-362-5p, mmu-miR-7b-5p, mmu-miR-136-5p, mmu-miR-34b-5p, mmu-miR-24-3p, mmu-miR-297a-5p, mmu-miR-425-5p, mmu-miR-149-5p, mmu-miR-223-3p, mmu-miR-340-5p, mmu-miR-103-3p

microRNA set: GO0050890 cognition
